Organism: Homo sapiens
Source: miEAA, miRTarBase mature

microRNAs (11):
hsa-miR-935 hsa-miR-92a-3p hsa-miR-483-5p hsa-miR-744-5p hsa-miR-346 hsa-miR-320a-3p hsa-miR-551a hsa-let-7b-5p hsa-miR-324-5p hsa-miR-1260b hsa-miR-196b-5p

microRNA set: CKB
